Organism: Homo sapiens
Source: Harmonizome dataset GO Biological Process Annotations 2015
Set type: biological process

Genes (20):
- CCNH (cyclin H)
- CDK7 (cyclin dependent kinase 7)
- DDB1 (damage specific DNA binding protein 1)
- DDB2 (damage specific DNA binding protein 2)
- ERCC1 (ERCC excision repair 1, endonuclease non-catalytic subunit)
- ERCC2 (ERCC excision repair 2, TFIIH core complex helicase subunit)
- ERCC3 (ERCC excision repair 3, TFIIH core complex helicase subunit)
- ERCC4 (ERCC excision repair 4, endonuclease catalytic subunit)
- ERCC5 (ERCC excision repair 5, endonuclease)
- GTF2H1 (general transcription factor IIH subunit 1)
- GTF2H3 (general transcription factor IIH subunit 3)
- GTF2H4 (general transcription factor IIH subunit 4)
- MNAT1 (MNAT1 component of CDK activating kinase)
- PNKP (polynucleotide kinase 3'-phosphatase)
- RAD23B (RAD23 nucleotide excision repair protein B)
- RPA1 (replication protein A1)
- RPA2 (replication protein A2)
- RPA3 (replication protein A3)
- XPA (XPA, DNA damage recognition and repair factor)
- XPC (XPC complex subunit, DNA damage recognition and repair factor)

Set: dna excision
The removal of a section of DNA from a larger DNA molecule by the making of dual incisions that flank the section to be excised. (Gene Ontology, GO_0044349)
Link: http://amigo.geneontology.org/amigo/term/GO:0044349
